L-alanine Transmembrane Transporter Activity (GO:0015180)
Homo sapiens, Enrichr library GO Molecular Function 2026

Set type: genes annotated to a Gene Ontology molecular function
Resource: http://www.geneontology.org/

Genes (9):
SFXN1, SLC1A4, SLC36A1, SLC36A2, SLC36A3, SLC36A4, SLC38A3, SLC3A2, SLC7A8
